Organism: Homo sapiens
Source: GeneSigDB
Tissue: Viral
Study organism: Human
Platform: Incyte Genomics
Source paper: PMID 11834723, Table1a1

Genes (54):
ACAT1, ACSL1, ACY1, AHNAK, AL928654.7, APOA1, APOA2, APOC1, APOC3, APOE, APOM, BET1, BLVRB, C4A, CDK2, CDKN1A, CORO2A, CRAT, CTSB, CTSZ, CYP11A1, DGAT2, ETFDH, GABRE, HLA-B,
HLA-C, HLA-G, HNF4A, HPD, HTRA2, IFI30, LAD1, LGALS3, LIPA, LPA, NAAA, NR0B2, PEPD, PLG, PMEPA1, PNP, PPARA, PRKCZ, PYGL, RPS6KA1, SERPINA5, SLC25A1, SLC25A20, SLC27A2, SULT1A4,
TDO2, TM7SF2, TMC6, WNT11

Signature: Viral_Naiki02_56genes
TABLE I Genes in which expression was altered more than 2-fold Genes up-regulated by HNF-4alpha; *NF  not found in this list.
